Set: regulation of inclusion body assembly
Species: Homo sapiens
Database: Harmonizome dataset GO Biological Process Annotations 2023
Description: Any process that modulates the rate, frequency, or extent of inclusion body assembly. Inclusion body assembly is the aggregation, arrangement and bonding together of a set of components to form an inclusion body. (Gene Ontology, GO_0090083)
Link: http://amigo.geneontology.org/amigo/term/GO_0090083
Set type: biological process
Association: gene-biological process associations from curated gene annotations
Measurement: association by literature curation

Genes (11):
BAG5, DNAJA4, DNAJB1, DNAJB2, DNAJB6, DNAJB8, HSPA1A, HSPA1B, HSPA2, SACS, SNCAIP
